axon ensheathment
Drosophila melanogaster, Gene Ontology annotations

Any process in which the axon of a neuron is insulated, and that insulation maintained, thereby preventing dispersion of the electrical signal.

Identifier: GO:0008366
Synonyms: cellular axon ensheathment
Parent terms: is a ensheathment of neurons
Child terms with annotated genes: axon ensheathment in central nervous system (3)
Aspect: biological process
Evidence codes: IEA electronic annotation; IMP mutant phenotype

Genes annotated directly (8):
- bdl (borderless): involved in, IMP PMID:27131624
- Cont (Contactin): involved in, IMP PMID:16554482; IEA
- crn (crooked neck): involved in, IMP PMID:17178401
- fray (frayed): involved in, IMP PMID:11163267
- how (held out wings): involved in, IMP PMID:17178401
- Nrg (Neuroglian): involved in, IMP PMID:16554482; IEA
- Nrx-IV (Neurexin IV): involved in, IMP PMID:16554482
- wrapper (wrapper): involved in, IMP PMID:9856456

Further genes annotated to more specific terms (3):
Galphai, Galphao, loco
